GO term: toxin biosynthetic process
Species: Bos taurus
Database: Gene Ontology annotations
Description: The chemical reactions and pathways resulting in the formation of toxin, a poisonous compound (typically a protein) that is produced by cells or organisms and that can cause disease when introduced into the body or tissues of an organism.
Identifier: GO:0009403
Synonyms: toxin anabolism; toxin biosynthesis; toxin formation; toxin synthesis
Parent terms: is a toxin metabolic process; is a secondary metabolite biosynthetic process
Aspect: biological process
Evidence codes: IEA electronic annotation

Genes annotated directly (1):
- CYP1A2 (cytochrome P450 family 1 subfamily A member 2): involved in, IEA
